Disease: autosomal dominant nonsyndromic deafness 83
Species: Danio rerio
Database: Alliance of Genome Resources disease annotations
Description: An autosomal dominant nonsyndromic deafness that has material basis in heterozygous mutation in the MAP1B gene on chromosome 5q13.
Identifier: DOID:0070609
Synonyms: DEAFNESS, AUTOSOMAL DOMINANT 83; DFNA83; HEARING LOSS, AUTOSOMAL DOMINANT 83
Parent terms: is a autosomal dominant nonsyndromic deafness
Evidence codes: IEA electronic annotation

Associated genes (1):
- map1b (microtubule-associated protein 1B): implicated via orthology, IEA based on MAP1B (Hsa), Map1b (Mmu)
